Therapeutic Target Database, literature-reported target

Drugs by highest clinical status
Investigative: ISIS 156452; ISIS 156453; N-(1H-benzo[d]imidazol-2-yl)-3-nitrobenzamide (inhibitor); ISIS 156451; ISIS 156473; ISIS 156449; ISIS 156474; ISIS 156475; N-(1H-benzo[d]imidazol-2-yl)-3-cyanobenzamide (inhibitor); ISIS 156472; ISIS 156471

Function: Involved in Toll-like receptor (TLR) and IL-1R signaling pathways. Is rapidly recruited by MYD88 to the receptor-signaling complex upon TLR activation to form the Myddosome together with IRAK2. Phosphorylates initially IRAK1, thus stimulating the kinase activity and intensive autophosphorylation of IRAK1. Phosphorylates E3 ubiquitin ligases Pellino proteins (PELI1, PELI2 and PELI3) to promote pellino-mediated polyubiquitination of IRAK1. Then, the ubiquitin-binding domain of IKBKG/NEMO binds to polyubiquitinated IRAK1 bringing together the IRAK1-MAP3K7/TAK1-TRAF6 complex and the NEMO-IKKA-IKKB complex. In turn, MAP3K7/TAK1 activates IKKs (CHUK/IKKA and IKBKB/IKKB) leading to NF-kappa-B nuclear translocation and activation. Alternatively, phosphorylates TIRAP to promote its ubiquitination and subsequent degradation. Phosphorylates NCF1 and regulates NADPH oxidase activation after LPS stimulation suggesting a similar mechanism during microbial infections. Serine/threonine-protein kinase that plays a critical role in initiating innate immune response against foreign pathogens.
EC number: EC 2.7.11.1
Class: mRNA target
Synonyms: Renal carcinoma antigenNYREN64 (mRNA); Renal carcinoma antigen NY-REN-64 (mRNA); NY-REN-64 antigen (mRNA); Interleukin1 receptorassociated kinase 4 (mRNA); Interleukin-1 receptor-associated kinase 4 (mRNA); IRAK-4 (mRNA)
Gene: IRAK4
Target: IRAK4 messenger RNA (IRAK4 mRNA)
